Organism: Homo sapiens
Source: Enrichr library PheWeb 2019
Set type: genes mapped to variants associated with a trait
Resource: http://pheweb.sph.umich.edu/

Genes (14):
- CBLB (Cbl proto-oncogene B)
- COL8A2 (collagen type VIII alpha 2 chain)
- DRD2 (dopamine receptor D2)
- EDN1 (endothelin 1)
- ETS1 (ETS proto-oncogene 1, transcription factor)
- FOXA3 (forkhead box A3)
- FRY (FRY microtubule binding protein)
- MAF (MAF bZIP transcription factor)
- MRPL42 (mitochondrial ribosomal protein L42)
- MTDH (metadherin)
- NUFIP1 (nuclear FMR1 interacting protein 1)
- SLC34A2 (solute carrier family 34 member 2)
- TFAP2C (transcription factor AP-2 gamma)
- UBE2N (ubiquitin conjugating enzyme E2 N)

Gene list: Other specified congenital anomalies of nervous system
